# RASGRF2

Organism: Homo sapiens
Source: miEAA, NPInter mature

microRNAs (41):
hsa-miR-101-3p hsa-miR-122-3p hsa-miR-1271-5p hsa-miR-130a-3p hsa-miR-138-2-3p hsa-miR-182-3p hsa-miR-1908-5p hsa-miR-196a-3p hsa-miR-202-3p hsa-miR-2116-3p hsa-miR-22-3p hsa-miR-2276-3p hsa-miR-23a-3p hsa-miR-23b-3p hsa-miR-28-3p hsa-miR-30a-3p hsa-miR-30d-3p hsa-miR-30e-3p hsa-miR-3123 hsa-miR-3139 hsa-miR-3170 hsa-miR-3199 hsa-miR-32-3p hsa-miR-367-3p hsa-miR-378a-3p
hsa-miR-4271 hsa-miR-4290 hsa-miR-4307 hsa-miR-4311 hsa-miR-505-3p hsa-miR-548o-3p hsa-miR-574-3p hsa-miR-607 hsa-miR-608 hsa-miR-659-3p hsa-miR-663a hsa-miR-708-3p hsa-miR-770-5p hsa-miR-944 hsa-miR-96-3p hsa-miR-98-5p
